# juvenile myoclonic epilepsy 10

Organism: Drosophila melanogaster
Source: Alliance of Genome Resources disease annotations
Evidence codes: IEA electronic annotation

A juvenile myoclonic epilepsy that has material basis in heterozygous mutation in ICK on chromosome 6p12.1.

Associated genes (1):
- CG42366 (uncharacterized protein): implicated via orthology, IEA based on CILK1 (Hsa)

Identifier: DOID:0111325
Synonyms: EJM10
Parent terms: is a juvenile myoclonic epilepsy
